# Balkan Nephropathy

Organism: Homo sapiens
Source: DisGeNET, all sources
Class: Disease or Syndrome

Score 0.3 or more (1):
TP53

Score below 0.1, mostly text-mined (33):
- TNF (tumor necrosis factor)
- KCNK5 (potassium two pore domain channel subfamily K member 5)
- GSTM1 (glutathione S-transferase mu 1)
- GSTT1 (glutathione S-transferase theta 1)
- HLA-DRB1 (major histocompatibility complex, class II, DR beta 1)
- GTF2IRD1 (GTF2I repeat domain containing 1)
- SLCO6A1 (solute carrier organic anion transporter family member 6A1)
- GSTK1 (glutathione S-transferase kappa 1)
- ALB (albumin)
- GSTA1 (glutathione S-transferase alpha 1)
- GSTP1 (glutathione S-transferase pi 1)
- IL1A (interleukin 1 alpha)
- IL1B (interleukin 1 beta)
- IL1RN (interleukin 1 receptor antagonist)
- CLU (clusterin)
- CRP (C-reactive protein)
- CYP2B6 (cytochrome P450 family 2 subfamily B member 6)
- CYP2D6 (cytochrome P450 family 2 subfamily D member 6 (gene/pseudogene))
- CYP3A5 (cytochrome P450 family 3 subfamily A member 5)
- NQO1 (NAD(P)H quinone dehydrogenase 1)
- ACKR1 (atypical chemokine receptor 1 (Duffy blood group))
- GH1 (growth hormone 1)
- HSPG2 (heparan sulfate proteoglycan 2)
- IL1R1 (interleukin 1 receptor type 1)
- LIPA (lipase A, lysosomal acid type)
- MECP2 (methyl-CpG binding protein 2)
- ABCB1 (ATP binding cassette subfamily B member 1)
- APOL1 (apolipoprotein L1)
- TBC1D9 (TBC1 domain family member 9)
- SYNM (synemin)
- RBM45 (RNA binding motif protein 45)
- TAS2R43 (taste 2 receptor member 43)
- LOC110366354

UMLS: C0004698
